microRNA set: AC016747.3
Species: Homo sapiens
Database: miEAA, NPInter mature

microRNAs (24):
- hsa-miR-212-5p
- hsa-miR-92b-3p
- hsa-miR-106a-3p
- hsa-miR-301a-3p
- hsa-miR-130b-3p
- hsa-miR-92a-1-5p
- hsa-miR-423-5p
- hsa-miR-4295
- hsa-miR-18a-3p
- hsa-miR-217-5p
- hsa-miR-4429
- hsa-miR-363-5p
- hsa-miR-454-3p
- hsa-miR-25-3p
- hsa-miR-130a-3p
- hsa-miR-3666
- hsa-miR-132-3p
- hsa-miR-367-3p
- hsa-miR-1224-3p
- hsa-miR-320c
- hsa-miR-129-5p
- hsa-miR-301b-3p
- hsa-miR-320b
- hsa-miR-376c-3p
